Organism: Xenopus laevis
Source: Gene Ontology annotations
Aspect: molecular function
Evidence codes: IEA electronic annotation

Genes annotated directly (1):
- sardh.L: enables, IEA

GO term: sarcosine dehydrogenase activity
Catalysis of the reaction: sarcosine + H2O + electron-transfer flavoprotein = glycine + formaldehyde + reduced electron-transfer flavoprotein.
Identifier: GO:0008480
Parent terms: is a oxidoreductase activity, acting on the CH-NH group of donors, flavin as acceptor
